Organism: Homo sapiens
Source: ChEA3 tissue library, urinary
Content: genes co-expressed with the factor in samples of this tissue

Co-expressed genes (300):
VDAC1P8, POLR1HASP, ZNF518A, ZNF564, SUGT1, NKAPP1, CC2D2B, BMS1P2, SETMAR, RP11-504P24.3, SPDYE1, PARGP1, ALG10, SMIM8, RAB40A, RP11-252A24.2, LRRC37BP1, AC002429.5, NBPF1, PGGT1B, CSNK1G1, ZNF761, METTL15, TAOK1, UHRF2P1,
RP11-381O7.3, ZNF718, SPDYE5, AC006116.20, FBXL13, INSL6, IQCH, TAS2R12P, GUCY2C, RP5-1021I20.4, GHRL, RP11-43F13.1, AC093642.5, MCPH1, ZNF23, AC007875.2, CHRNB2, ZNF816, RP11-295P9.13, SUGT1P3, TANGO6, RP11-113D6.10, MRPS31P5, ZNF778, RP11-15H20.8,
CTB-20D2.1, ADAM20, KIF27, ZC3H12B, HAPSTR1, RP11-495P10.10, LINC00680, LINC00431, TIRAP, CIBAR1, PFN1P2, TIMM23B, NBPF3, RP1-283E3.4, KLRA1P, ZNF845, ZNF267, RP3-449O17.1, ADAM20P1, TPTEP1, SHQ1, ZNF813, BMS1P4, DTWD1, TMEM260,
XX-CR54.1, ZNF137P, ZNF839, UBXN8, SMG1P6, OR2C3, ZNF550, SPDYE15, ZNF596, AC068279.3, DET1, PKD2L2, FAM91A1, ULK4, HLA-L, PFN1P8, RP11-353N4.5, FDPSP7, RP11-697N18.3, RP5-1173I20.1, CASP8AP2, ZFP90, HMGN2P46, SENP8, CEP164P1,
GTF2IP12, ARK2N, MISFA, WDR89, SLC30A5, RP11-33B1.1, RP11-100G15.12, AF011889.5, PARG, LRRC37A17P, FAM231D, GS1-114I9.3, SNX18P3, SEC22B, ZNF322, RP11-1023L17.1, GLUD1P3, KRTAP5-11, NUTM2B, AC007326.1, ALG1L2, ACYP2, MLIP, PFN1P4, RCL1,
LINC00674, ZNF525, RPS3AP34, SYT16, RP11-84A14.6, PDPK2P, XX-FW81066F1.2, ABCB4, RP11-236F9.2, STX17, HMGN2P28, RP11-55J15.2, PPP1R2, UBE2Q2P1, VMA12, TPTE2P6, RP11-407P15.1, DGCR5, WASHC2EP, ZNF699, RP11-403I13.9, MRPL35P3, RPL7P52, GANC, PRSS51,
C3orf38, ADAM21, RP11-15B24.5, RP11-849H4.2, RCAN3, ULK4P2, ZNF705EP, HMGN2P35, RPL23AP34, AC005154.7, AC016582.2, NR2E3, RPL23AP51, YTHDF3, RP11-453E17.3, RP11-505K9.4, RP11-508N22.9, CCDC192, SUGT1P1, OR2A1, ADAT1, STPG4, AC007272.3, LRRC8B, CCDC180,
AC092835.2, ANTXRLP1, AC144568.4, MRPS31P4, TEX12, CR848007.2, ZNF573, GJA9, TRGV1, CTD-2313N18.7, PDXDC2P, BMS1P21, USP3, RP13-33H18.1, POM121L9P, RP11-119D9.4, PKD1L3, ZBTB32, RPL23AP64, RP11-6B6.3, LINC01347, PLGLB1, KRT18P31, RP5-937E21.8, AC130709.1,
KCNJ13, RPS21P4, CTD-2285G11.1, RP11-458D21.5, NFATC3, SRP54-AS1, PFN1P3, CYP2G1P, RXYLT1, PGA5, DEFB109D, OR5E1P, PDXDC1, ERVK3-1, CYP4F29P, RP11-343C2.9, RP4-614O4.11, SLC71A3P, OR52H2P, RP11-146B14.1, OR52V1P, H3P4, BMS1P7, LGALS9DP, PGBD4P3,
RP11-27I1.4, GPR79P, SIGLEC22P, PPP1R2P1, AC004381.8, AC018804.6, STRIP1, RP11-193F5.4, DUSP19, ZNF154, RP11-382B18.5, RP11-402G3.5, GLUD1P2, RSU1P3, ENPP7P1, LMO7DN, ZNF705A, CCDC196, ZNF140, RP11-340E6.1, RP11-472I20.5, BP-2189O9.2, RP11-369J21.13, RP11-266K4.1, FAM187B2P,
RP11-402G3.3, RP11-23J9.6, IFNWP19, RP11-73B2.6, RP11-618P13.1, TRGV3, TRMT44, KCTD21, RNASE3, FUT4, RP11-474N8.9, RAB40AL, RP11-77K12.5, CTC-295J13.3, RPL23AP11, RP13-726E6.2, CREB1, SMURF2P1, KRT18P12, TSSK1B, SPTLC1P1, VENTXP6, MIPEPP3, RP3-465N24.5, TRGV2,
ZNF790, KIF28P, RP11-586K12.13, ZNF57, RP11-157L3.6, RP11-646I6.3, IGKJ2, RP11-848G14.2, PFN1P6, RP11-815J4.6, RP11-885B4.2, AP002884.2, IDSP1, GCSHP3, MKRN3, HCG27, RPS10P2, RP11-848P1.9, RPL23AP53, LA16C-306E5.2, PARP4P3, ANKRD18CP, RRN3P2, RP11-58C22.1, AC055876.1

Transcription factor: MTERF1 (mitochondrial transcription termination factor 1)
